Relations of Homo sapiens SNORA14A in curated interaction databases, through Pathway Commons

SNORA14A interacts with RIGI (BioGRID) [PMID 32513696].